Gene list: everolimus
Species: Homo sapiens
Database: Harmonizome dataset GeneRIF Biological Term Annotations
Set type: biological term
Association: gene-biological term associations from literature-supported statements describing functions of genes
Measurement: association by literature curation

Genes (18):
- ABCB1 (ATP binding cassette subfamily B member 1)
- ABL1 (ABL proto-oncogene 1, non-receptor tyrosine kinase)
- CCNA2 (cyclin A2)
- CDK2 (cyclin dependent kinase 2)
- CYP3A4 (cytochrome P450 family 3 subfamily A member 4)
- CYP3A5 (cytochrome P450 family 3 subfamily A member 5)
- EIF4EBP1 (eukaryotic translation initiation factor 4E binding protein 1)
- HIF1A (hypoxia inducible factor 1 subunit alpha)
- HLA-G (major histocompatibility complex, class I, G)
- KDR (kinase insert domain receptor)
- KRAS (KRas proto-oncogene, GTPase)
- MTOR (mechanistic target of rapamycin kinase)
- PIK3CA (phosphatidylinositol-4,5-bisphosphate 3-kinase catalytic subunit alpha)
- PIK3CG (phosphatidylinositol-4,5-bisphosphate 3-kinase catalytic subunit gamma)
- RHOA (ras homolog family member A)
- RPS6 (ribosomal protein S6)
- TSC1 (TSC complex subunit 1)
- VEGFA (vascular endothelial growth factor A)
